Organism: Homo sapiens
Source: Enrichr library lncHUB lncRNA Co-Expression
Set type: genes whose expression correlates most with the named gene across public RNA-seq samples
Resource: https://amp.pharm.mssm.edu/lnchub/

Genes (100):
- A1BG (alpha-1-B glycoprotein)
- A1CF (APOBEC1 complementation factor)
- AADAC (arylacetamide deacetylase)
- ABCC2 (ATP binding cassette subfamily C member 2)
- ABCC6 (ATP binding cassette subfamily C member 6)
- ABCG8 (ATP binding cassette subfamily G member 8)
- ADH1A (alcohol dehydrogenase 1A (class I), alpha polypeptide)
- ADH6 (alcohol dehydrogenase 6 (class V))
- AGMO (alkylglycerol monooxygenase)
- AKR1C4 (aldo-keto reductase family 1 member C4)
- ALB (albumin)
- ALDH1L1 (aldehyde dehydrogenase 1 family member L1)
- AMBP (alpha-1-microglobulin/bikunin precursor)
- ANG (angiogenin)
- ANGPTL3 (angiopoietin like 3)
- AOX1 (aldehyde oxidase 1)
- APCS (amyloid P component, serum)
- APOA5 (apolipoprotein A5)
- APOB (apolipoprotein B)
- APOC4 (apolipoprotein C4)
- APOC4-APOC2 (APOC4-APOC2 readthrough (NMD candidate))
- APOH (apolipoprotein H)
- APOM (apolipoprotein M)
- AQP9 (aquaporin 9)
- ASGR1 (asialoglycoprotein receptor 1)
- ASGR2 (asialoglycoprotein receptor 2)
- C4BPB (complement component 4 binding protein beta)
- C8A (complement C8 alpha chain)
- C8G (complement C8 gamma chain)
- CA5A (carbonic anhydrase 5A)
- CCL16 (C-C motif chemokine ligand 16)
- CFHR1 (complement factor H related 1)
- CFHR2 (complement factor H related 2)
- CPB2 (carboxypeptidase B2)
- CPN2 (carboxypeptidase N subunit 2)
- CYP2C9 (cytochrome P450 family 2 subfamily C member 9)
- CYP2D6 (cytochrome P450 family 2 subfamily D member 6 (gene/pseudogene))
- CYP2E1 (cytochrome P450 family 2 subfamily E member 1)
- DPYS (dihydropyrimidinase)
- EPHX1 (epoxide hydrolase 1)
- F12 (coagulation factor XII)
- F13B (coagulation factor XIII B chain)
- F2 (coagulation factor II, thrombin)
- F7 (coagulation factor VII)
- FMO3 (flavin containing dimethylaniline monoxygenase 3)
- FMO5 (flavin containing dimethylaniline monoxygenase 5)
- FTCD (formimidoyltransferase cyclodeaminase)
- GCKR (glucokinase regulator)
- GLYCTK (glycerate kinase)
- GOLT1A (golgi transport 1A)
- HAO1 (hydroxyacid oxidase 1)
- HGD (homogentisate 1,2-dioxygenase)
- HJV (hemojuvelin BMP co-receptor)
- HPD (4-hydroxyphenylpyruvate dioxygenase)
- HPX (hemopexin)
- HSD11B1 (hydroxysteroid 11-beta dehydrogenase 1)
- HYAL1 (hyaluronidase 1)
- ITIH1 (inter-alpha-trypsin inhibitor heavy chain 1)
- ITIH3 (inter-alpha-trypsin inhibitor heavy chain 3)
- ITIH4 (inter-alpha-trypsin inhibitor heavy chain 4)
- LECT2 (leukocyte cell derived chemotaxin 2)
- MASP2 (MBL associated serine protease 2)
- MAT1A (methionine adenosyltransferase 1A)
- MLXIPL (MLX interacting protein like)
- MST1 (macrophage stimulating 1)
- MTARC2 (mitochondrial amidoxime reducing component 2)
- NADK2 (NAD kinase 2, mitochondrial)
- NUDT7 (nudix hydrolase 7)
- OSGIN1 (oxidative stress induced growth inhibitor 1)
- OTC (ornithine transcarbamylase)
- PAH (phenylalanine hydroxylase)
- PECR (peroxisomal trans-2-enoyl-CoA reductase)
- PIPOX (pipecolic acid and sarcosine oxidase)
- PKLR (pyruvate kinase L/R)
- PLA2G12B (phospholipase A2 group XIIB)
- PLG (plasminogen)
- PON1 (paraoxonase 1)
- PRAP1 (proline rich acidic protein 1)
- PROC (protein C, inactivator of coagulation factors Va and VIIIa)
- RBP4 (retinol binding protein 4)
- RGN (regucalcin)
- SEC16B (SEC16 homolog B, endoplasmic reticulum export factor)
- SERPINA10 (serpin family A member 10)
- SERPINA2 (serpin family A member 2 (gene/pseudogene))
- SERPINA4 (serpin family A member 4)
- SERPINC1 (serpin family C member 1)
- SERPIND1 (serpin family D member 1)
- SERPINF2 (serpin family F member 2)
- SLC13A5 (solute carrier family 13 member 5)
- SLC17A2 (solute carrier family 17 member 2)
- SLC27A5 (solute carrier family 27 member 5)
- SLC2A2 (solute carrier family 2 member 2)
- SLC30A10 (solute carrier family 30 member 10)
- SLCO1B1 (solute carrier organic anion transporter family member 1B1)
- SMLR1 (small leucine rich protein 1)
- TFR2 (transferrin receptor 2)
- TTPA (alpha tocopherol transfer protein)
- UGT1A4 (UDP glucuronosyltransferase family 1 member A4)
- UGT2B10 (UDP glucuronosyltransferase family 2 member B10)
- UPB1 (beta-ureidopropionase 1)

Gene set: LINC01942
